PMC2742312-1479-7364-3-3-221-S3.PDF-366-ZNF561 ZNF561
Homo sapiens, Enrichr library Rummagene transcription factors

Study: PMC2742312
Set type: gene sets mined from supplementary tables of open-access papers
Resource: https://rummagene.com/

Genes (19):
ANGPTL6, ATG4D, CDC37, CDKN2D, DNM2, DNMT1, EIF3G, FBXL12, ICAM5, ILF3, OLFM2, PIN1, QTRT1, TMED1, TYK2, UBL5, ZNF266, ZNF561, ZNF562
